# aldh1

Organism: Homo sapiens
Source: Harmonizome dataset GeneRIF Biological Term Annotations
Set type: biological term
Association: gene-biological term associations from literature-supported statements describing functions of genes
Measurement: association by literature curation

Genes (26):
- BMI1 (BMI1 proto-oncogene, polycomb ring finger)
- ERBB2 (erb-b2 receptor tyrosine kinase 2)
- EZH2 (enhancer of zeste 2 polycomb repressive complex 2 subunit)
- BIRC5 (baculoviral IAP repeat containing 5)
- MIRLET7A1 (microRNA let-7a-1)
- MSI1 (musashi RNA binding protein 1)
- TGFB1 (transforming growth factor beta 1)
- BRCA1 (BRCA1 DNA repair associated)
- ALDH1B1 (aldehyde dehydrogenase 1 family member B1)
- LIN28A (lin-28 RNA binding posttranscriptional regulator A)
- PROM1 (prominin 1)
- SOX2 (SRY-box transcription factor 2)
- EGFR (epidermal growth factor receptor)
- ALDH1L1 (aldehyde dehydrogenase 1 family member L1)
- DKK1 (dickkopf Wnt signaling pathway inhibitor 1)
- ADH1A (alcohol dehydrogenase 1A (class I), alpha polypeptide)
- CLDN7 (claudin 7)
- CD44 (CD44 molecule (IN blood group))
- ALDH1A1 (aldehyde dehydrogenase 1 family member A1)
- REG4 (regenerating family member 4)
- NODAL (nodal growth differentiation factor)
- AHR (aryl hydrocarbon receptor)
- ALDH2 (aldehyde dehydrogenase 2 family member)
- EPCAM (epithelial cell adhesion molecule)
- ESR1 (estrogen receptor 1)
- CTNNB1 (catenin beta 1)
